Set: Motor Cortex-cluster-THEMIS+ FGF10+ Layer 5 Glutamatergic Neuron
Species: Homo sapiens
Database: Enrichr library Azimuth 2023
Set type: marker genes of a cell type
Resource: https://azimuth.hubmapconsortium.org/

Genes (9):
RCAN2, BDNF, CA10, RXFP1, NELL1, FGF10, THEMIS, CRH, TESPA1
